Organism: Drosophila melanogaster
Source: FlyEnrichr library GO Molecular Function 2018
Set type: genes annotated to a Gene Ontology molecular function

Genes (10):
CG6254, edl, emc, gro, Gug, pho, phol, Sin3A, uri, Uxt

Gene list: transcriptional repressor activity, RNA polymerase II transcription factor binding (GO:0001191)
